Organism: Homo sapiens
Source: ChEA3 tissue library, colon
Content: genes co-expressed with the factor in samples of this tissue

Co-expressed genes (300):
PLAC1 DKK1 ZNF280A USH1G RP11-88I21.1 C2orf78 OTX1 NTF4 CBX1 FBXO2 ARHGAP40 HPCAL4 GSTT2B HDAC3 NXPH4 ETNK2 DMKN ELOVL3 AHCY CGB7 TEX19 KRT10-AS1 MRPL10 SLC22A31 OGDHL
FOXRED2 ASIC1 IFT52 ACLY WDR54 RTBDN CRLF1 FBXL16 FOXC1 AMZ2 HOXC13 ISYNA1 SNF8 NPTXR DNAAF3 DNMT3B ACTR5 MAD2L2 LRRC20 CETN4P RPA1 SYT3 IFNL3P1 LARGE2 GABRD
IGF2BP3 TNNT1 DUSP9 NLRP2 DHRS2 GTSF1 GLDC KCNH3 CACNA1G NT5DC4 B4GALNT1 CSAG3 UBE2Z PRSS35 RAC3 M1AP PRRT4 EGR4 KRTAP3-1 SYNE4 EME1 HCN2 TUBB4A CBX2 POMGNT2
HOXC9 GCAT DBNDD1 KLC3 ARL14EPL PMEL TMEM59L LRRC46 ICAM5 GAMT PAGE4 PI4K2A MOSPD1 CLDN19 TUBG1 UPB1 GCSH DEPDC1B POLR2C ADAMTSL5 MAPT PCP4L1 KREMEN2 TNNI3 LRP2
PFKM PAK6 LRTM2 GSTT2 ANKRD19P RTN4RL2 PEG10 NT5C3B TMEM221 GFY FXR1 TM7SF2 MRGBP SYCP2 ULBP2 ERCC2 MAGEB2 CDC25C TOMM34 FSD1 MRPL48P1 GLO1 TAFA3 TOP1 CCT4
TMEM97 SC5D CDT1 ATP6V1E2 CDR2L FAAHP1 NEU1 ARID3C CCT7 MMP20 FAM131C MPP2 ULBP1 ESPL1 PARP2 CDH3 CPNE7 MICB SHOX2 UTP4 SEMA4F TP73 RP11-507F16.1 LHX2 NAB2
VWA5B2 FBXO41 NEK2 CTR9 CABLES2 RP11-411G2.1 CDK2 KB-1572G7.4 CTB-60B18.23 AP1S3 GAD1 ZIC2 WNT10B SLC4A3 STIP1 CSH2 HBE1 C1QL4 EIF4A3 KLHL17 NFS1 PTH2 FAM241B AP3S1 LGI3
PPP1R1C USP39 KLF14 GJA3 GOLGA8H SNTA1 CILP2 GRID1 FAHD2B NCAPD2 BCORL1 FRMD5 RUVBL2 FDXR CGB2 FBXO44 RDX RNF182 WDCP ETV5 TROAP SRRM3 FOXK2 PRR23D1 CCT8
ERICH2 MTHFD2 FAM89A LMTK3 STK32C PALM3 TAL2 IRX4 LMX1B KIF2C BUD23 ETV4 H2AC9P GINS2 RAE1 NAALAD2 WNT8B GNRH2 PFKFB1 CD164L2 UBE2S MSX1 PPP2R2C PRAME NPM3
DIRAS1 SIX4 NKX2-8 GSTM3P1 KRTAP4-9 NUP188 PRR23D2 TUBG2 RP11-5P18.10 SPANXN3 FAM234B KHDC1L CTU2 CCNB1IP1 ABHD10 PRMT5 MLF2 AGBL5 TBC1D28 TMEM52 CCNB3 CSNK2A1 PYGL ALDOC HESX1
SNRNP200 CSAG2 NKX6-1 CDK5RAP1 RPS3 AASDHPPT NOB1 PABIR2 NOC2L NPM2 KISS1R EEF1A2 NCAPD3 PLEKHN1 NEIL2 DHX40 RECQL4 HEATR6 SRP68 FADS1 PPP2R5D SULT1C2P2 LHB TPD52L2 BANF1P2
TCFL5 BOP1 NMD3 PABPC1 MRPL45 LLGL1 SCARB1 PRR11 KPNB1 FASN CTB-60B18.10 GTF2H4 DPF1 CHD5 CRABP2 TBCD KARS1P2 EDA SLC4A11 MTCO2P32 PBK NME1 NUP93 AC125232.1 OCA2

Transcription factor: DLX4 (distal-less homeobox 4)
